# regulation of endocytosis

Organism: Rattus norvegicus
Source: Gene Ontology annotations
Aspect: biological process
Further genes annotated only to more specific terms: 336
Evidence codes: IBA biological aspect of ancestor; IDA direct assay; IEA electronic annotation; IMP mutant phenotype; ISO sequence orthology; ISS sequence or structural similarity

Any process that modulates the frequency, rate or extent of endocytosis.

Genes annotated directly (20):
- Arfgap1 (ARF GTPase activating protein 1): acts upstream of or within, ISO | involved in, IBA
- Cd177 (CD177 molecule): involved in, ISO
- Cdh13 (cadherin 13): involved in, ISO
- Ehd4 (EH-domain containing 4): involved in, IMP PMID:12011113
- Epn2 (epsin 2): involved in, IDA PMID:10567358
- Ophn1 (oligophrenin 1): acts upstream of or within, ISO | involved in, IBA; IEA
- Pacsin1 (protein kinase C and casein kinase substrate in neurons 1): involved in, IBA
- Pacsin2 (protein kinase C and casein kinase substrate in neurons 2): involved in, IBA
- Picalm (phosphatidylinositol binding clathrin assembly protein): involved in, IMP PMID:18842885; ISO
- Pllp (plasmolipin): acts upstream of or within, ISS
- Ptpn1 (protein tyrosine phosphatase, non-receptor type 1): involved in, ISS; IEA; ISO
- Rab4a (RAB4A, member RAS oncogene family): acts upstream of or within, ISO | involved in, IBA
- Rab4b (RAB4B, member RAS oncogene family): involved in, IBA
- Rufy1 (RUN and FYVE domain containing 1): acts upstream of or within, ISO | involved in, IBA; IEA; ISO
- Sgsm3 (small G protein signaling modulator 3): involved in, ISS; ISO
- Sphk1 (sphingosine kinase 1): involved in, ISS; IBA; ISO
- Ston1 (stonin 1): involved in, IEA; IBA; ISO
- Ston2 (stonin 2): involved in, IEA; IBA; ISO
- Syt1 (synaptotagmin 1): involved in, IMP PMID:11502761
- Syt4 (synaptotagmin 4): involved in, IMP PMID:20303854; IEA; ISO

Genes annotated directly: acts upstream of or within, ISO (7):
- Arhgap21 (Rho GTPase activating protein 21)
- Numb (NUMB, endocytic adaptor protein)
- Rab5b (RAB5B, member RAS oncogene family)
- Rab5c (RAB5C, member RAS oncogene family)
- Synj2bp (synaptojanin 2 binding protein)
- Tsc2 (TSC complex subunit 2)
- Vamp8 (vesicle-associated membrane protein 8)

Genes annotated directly: involved in, IEA; ISO (4):
- Rit2 (Ras-like without CAAX 2)
- Hip1r (huntingtin interacting protein 1 related)
- Snx12 (sorting nexin 12)
- Cd22 (CD22 molecule)

Genes annotated directly: involved in, IEA (7):
- Sh3gl1 (SH3 domain containing GRB2 like 1, endophilin A2)
- Syt11 (synaptotagmin 11)
- Syt7 (synaptotagmin 7)
- Bin1 (bridging integrator 1)
- Arap1 (ArfGAP with RhoGAP domain, ankyrin repeat and PH domain 1)
- Sh3gl2 (SH3 domain containing GRB2 like 2, endophilin A1)
- Sh3gl3 (SH3 domain containing GRB2 like 3, endophilin A3)

Identifier: GO:0030100
Parent terms: is a regulation of transport; is a regulation of cellular component organization
Regulates: regulates endocytosis
Child terms with annotated genes: negative regulation of endocytosis (80); positive regulation of endocytosis (204); regulation of receptor-mediated endocytosis (148); regulation of pinocytosis (14); regulation of phagocytosis (128); regulation of synaptic vesicle endocytosis (39); regulation of ubiquitin-dependent endocytosis (2); regulation of caveolin-mediated endocytosis (6)
